Disease: peritoneal mesothelioma
Species: Rattus norvegicus
Database: Rat Genome Database disease ontology annotations
Description: A peritoneum cancer that develops from cells of the mesothelium and is located in the peritoneum.
Identifier: DOID:1788
Synonyms: advanced malignant mesothelioma of peritoneum; advanced malignant peritoneal mesothelioma; malignant mesothelioma of peritoneum; malignant peritoneal mesothelioma
Parent terms: is a peritoneum cancer; is a malignant mesothelioma
Evidence codes: ISO sequence orthology

Genes annotated directly (4):
- Lats1 (large tumor suppressor kinase 1): ISO from ClinVar
- Lats2 (large tumor suppressor kinase 2): ISO from ClinVar
- Mecom (MDS1 and EVI1 complex locus): ISO from ClinVar
- Traf7 (TNF receptor associated factor 7): ISO PMID:30171198
